UBTF (part 1 of 4)
Homo sapiens, Harmonizome dataset ENCODE Transcription Factor Targets

upstream binding transcription factor, RNA polymerase I. This gene encodes a member of the HMG-box DNA-binding protein family. The encoded protein plays a critical role in ribosomal RNA transcription as a key component of the pre-initiation complex, mediating the recruitment of RNA polymerase I to rDNA promoter regions. The encoded protein may also play important roles in chromatin remodeling and pre-rRNA processing, and its activity is regulated by both phosphorylation and acetylation. Alternatively spliced transcript variants encoding multiple isoforms have been observed for this gene. Pseudogenes of this gene are located on the short arm of chromosomes 3, 11 and X and the long arm of chromosome 11. [provided by RefSeq, Aug 2011] (NCBI Entrez Gene Database, 7343)

Link: http://www.ncbi.nlm.nih.gov/gene/7343
Set type: transcription factor
Association: target gene-transcription factor associations by binding of transcription factor near transcription start site of gene
Measurement: transcription factor DNA-binding by ChIP-seq

Genes (10892):
PWP2, ICAM4, KCNQ5, CAPZB, SLC39A6, MIR4769, MRPL45P2, NDUFB7, NPL, PAX6, PDLIM4, ACOT2, H6PD, MIR4754, LRRK2, PRG3, LAPTM4B, ABCA2, NEK7, SHISA7, LRRC58, NPHP4, MIDEAS, MEN1, KDM4B,
GDA, SPATA20, LOC100506207, SF3A2, SLC41A1, LRP4, LAD1, IL17RA, KLC1, HMOX2, HBZ, FAM114A2, IL17RE, AUTS2, MIR548H4, CYBC1, COXFA4L2, CHKA, MIR3153, ATP5MC3, KCNN4, CTTN, MTSS1, MYO9A, PLXNA3,
KCTD13, GPR148, GTSE1, CCT6A3P, RFX7, IQCH, GNL3L, CARM1, PCDHGA10, CT62, ARVCF, LSM11, LOC100506804, MPC2, PIK3R4, MITF, PRRG1, MTMR9LP, IVNS1ABP, AP5B1, RIN1, RNF10, NUMB, LOC100240735, H3C1,
ROCK1P1, PRKAG3, SEPHS2, LINC00229, LYNX1, LEKR1, CKAP5, E2F5, DICER1-AS1, PDGFRA, SLC25A53, MRM2, HSPA13, ORC6, NPC1, CARD19, FST, SLC49A4, PPP1R2, MRPL21, GJC1, MIR3651, EPS8L2, MAFA, PTPN22,
CLASP1, RTF1, SNAR-A3, AMZ1, INPP1, BMP8B, ORAI1, ORC1, IL1RN, ALK, BBX, IFNL2, COX5A, LOC143666, CYP4V2, SLC16A5, HAUS1, CYP26A1, MIR3614, SLC12A2, ST6GAL1, CDHR2, HOXD8, PPIE, KTN1-AS1,
NAGK, CDH23, EBF2, IP6K1, SPIN1, SRPK2, COX16, RABL3, RNF138P1, ATPAF1, EGLN3, KLK8, SLX4IP, PITX1, FOXH1, LMAN2L, SCAMP4, REST, PIEZO1, SMC3, MPZL1, ATP5MC2, MYLK3, B4GALNT3, CHRND,
LMOD1, PFAS, EDEM3, SP3, PSMG1, DERL2, IGSF11, DCAF7, LRRC8D, NOG, JAK2, CYFIP1, AARS2, B3GALT6, HACD3, RAB6C, MTIF3, KCP, PFKFB2, NPDC1, CREBBP, PIK3C3, RNF5P1, AGGF1, LGALS3,
CLEC11A, LIPG, MRPS31, GPATCH8, RBM48, AHDC1, ADAMTS6, GADD45A, MIR614, LRP6, PDCD5, DDAH1, MSRB1, KCNH2, EHMT1, PSAP, FOXN4, PLD3, RSPRY1, NAT8, RFTN1, RPL32, NR3C2, FASTK, ARPP19,
EGFL7, PDK2, RHOBTB2, FNDC11, PDGFB, FRA10AC1, CFAP263, BICRA, BBOF1, DROSHA, CCNQ, ATP6V1D, PRPF40A, CBR3, EFNA2, PLPBP, GOT2, DYNLL1, PABPC1L, DUSP13B, CACYBP, COPB1, MYO1B, KDM6A, PCSK9,
GMPR2, CHAT, SNAP47, LYZ, MIR1324, LOC389765, LONRF2, MELK, CCDC9B, P2RX7, DNAJC24, ATF1, CERS2, CAPRIN2, EIF4E, GHR, C11orf58, KDM4A, ARHGEF2, IGSF22, DBNL, CEP120, MADD, SFR1, SH3PXD2B,
MBNL2, AXIN1, FAM133B, AIG1, CACNG2, RALGPS1, MYO6, FAM53C, RPS3A, KCNJ11, CAST, RNF139, JOSD1, JARID2, GTF2E2, LYPLA1, SACM1L, KLF3, PPP5C, NEK9, SLC39A3, CPOX, MIR4649, EXTL2, MRPL37,
COL14A1, ANKH, MEA1, MRPS30, LANCL1, MCF2L2, LMO7, STN1, LRRC37A3, SPECC1, BCLAF3, PEPD, MIR626, SLC5A11, BAZ1B, FUZ, SLC20A1, MARCHF7, OTUD5, DOK3, ERAP1, SLC6A4, RNF38, LRCH3, CDC37,
LDHD, DUSP4, AKAP13, FAM117A, CCT6A, CFAP97D1, BAGE3, PBX4, SF1, MIR4492, FOXP4, LOC389247, SLC25A28, NT5C, ANXA4, ANXA5, ANKRD12, PNMA3, LRBA, LOC728613, DNAJC13, H2BC1, RPL23AP53, C19orf33, MIRLET7I,
SIKE1, IGSF9, DNAJC1, SMARCC2, LPAR5, KCNE1, KLF10, SKAP2, DHRS3, FOXA1, MIR181A2HG, RSPO1, L2HGDH, SLC67A1-AS, GDPD5, SNORD55, DRC8, ERLIN1, C17orf100, PLIN2, MIR1292, SNCB, RBPJL, ANAPC16, PANK4,
MED1, C19orf73, LPCAT3, GNB4, RNF43, PYCR1, MIR3939, RIMKLB, EVA1B, SLC26A5, IPO9, LOC388553, CAMKK1, EEF1AKMT3, ACO1, DUS3L, GCHFR, ZNRD2, NOP58, VCF2, MSRA, SRSF4, MLF2, RPL15, MUTYH,
MRPL32, FGF3, HERC3, RP2, MED27, MAP3K4, NIPAL3, MIR375, GPR157, SELENOW, SMARCAD1, RBM7, GCKR, DNAL4, DBT, DEPDC1B, RNASET2, PTGES3L, ITM2B, CSNK1G2, H2AC7, MED16, RNF183, ST3GAL6, ACVR1,
PEX19, TMEM277P, MAK16, CRADD, IRGQ, SPTSSA, COG3, RDH13, BORCS7, RPS21, NMT2, NFIA, PRDM6, PER2, MIR200C, GLIS1, MIRLET7E, ELL2, POLE, PLEKHH2, KHK, PSCA, COX6B2, PIGO, ETF1,
CCDC144BP, C11orf16, SBDS, LSM12, DNAJC27, LDLRAP1, POLA2, BLOC1S6, PRR13, KRT8, JAK3, IL34, NIP7, PLOD3, KRT7, CYP20A1, C1QL4, ANKS3, CBX6, FHDC1, ELP5, MIR942, LNPK, ACP5, POGLUT2,
CLCN5, LIAT1, RBM38, PTTG1, MARCHF4, CYB561A3, BAGE4, RRS1, ARHGAP5, RPS20, PURA, LPIN2, CPNE2, RAB42, AP1B1, BEST4, ARB2BP, NDRG3, GNAI2, SNX19, ABLIM2, RCBTB1, PRAME, FKBP7, ADGRA1,
LETMD1, ACADL, FBXO38, TMEM94, MGRN1, RABEP2, MAP3K12, EGR3, ST20-AS1, GLRX2, RRP7BP, AURKAIP1, ANXA2R, RHBDL1, ERAL1, IDH3A, RAB3GAP2, CWF19L2, SCAMP1, NRN1, LMNA, MUC2, FARP1, BRMS1, ELAC2,
CIBAR1, MVB12B, C2orf69, IFI30, RASD2, ABCC4, CEP83, CLK2, NHLRC2, HBD, CDON, LAMP1, NINJ1, SRRM1, CACFD1, LRATD2, SNORD1A, SLK, RC3H2, SRSF5, DDIAS, HIGD1A, OLFML3, IFITM5, TSLIG3A,
ERCC4, NR2C2AP, SPAG17, GLO1, FIGNL1, MIR3662, MIR3688-1, BMI1, SEZ6L2, GNAL, POLR2G, MZB1, HOXC6, RABGEF1, POMGNT1, BFSP1, LAMTOR4, POLD4, ACTL6B, GPR176, PCYOX1L, SPG21, HID1, KPNB1, SNAR-F,
GPN1, SLC30A3, FIS1, HBEGF, CENPW, KIF1B, RXRB, SLC2A2, HOXB7, LMAN2, PPP3CA, CCDC127, MBD6, ERAP2, FKBP4, CSNK2A2, NEDD1, ISY1, COQ9, AMACR, LLGL2, MED30, IGF2BP2, JDP2, IZUMO1,
MIR4469, SPMIP4, HRH3, SNORD58A, NFIX, MAB21L4, ANO5, NAP1L2, RMI1, SNRNP48, NEK3, CC2D1B, FBRSL1, CAMKMT, PMS2P4, H1-10-AS1, PARP15, SLC27A2, BMAL1, SP6, MYCL, PTGFRN, MIR4254, EDA, SLC22A15,
CREG2, SIX1, HDHD5, PTK2B, SPDYA, PIH1D2, ALG2, SRP72, MED12, EIF2B5, CPT1A, LRATD1, KCTD15, CRB2, MIR4519, RAD21, PLXNA1, GATAD2A, CXCR4, ESYT1, GAD1, ADCY5, ATL3, HMX3, LONRF3,
C8G, DCXR, RAET1K, MRPS15, SIRT5, CPED1, PPM1G, MZT2B, MARCHF2, OSTC, COA3, IGSF3, LOC284395, LINC01816, PTH2, GPR162, NCAPH, C4orf36, PALD1, NFRKB, RPIA, GCAT, COP1, ARRDC3, BEX4,
RIMOC1, NQO2, AIDA, CCDC24, SMARCC1, SMCO4, MIS12, FOXE1, CTSC, FCHSD2, SLC13A5, KMT2A, CCR10, PTS, RTEL1, MTERF1, FBXO43, B4GALT4, SNORA52, SFRP2, MIR1208, NCKIPSD, HCFC1, MIR99B, CHD1,
HPCA, SLC44A2, PRSS35, NBPF15, ARL2BP, SCNM1, SLC27A3, CNIH1, CDK4, ATG14, LOC643923, MAP3K21, SEL1L3, PINX1, BUB3, AP5M1, KCNAB2, GDF2, GLRA1, CPEB1, NKAPD1, SHOC2, NTN3, CORIN, RAB6B,
DNLZ, S100A1, HSPG2, APOL1, NAT10, RNF2, FSIP1, KHDC1, SPOUT1, FPGS, SMIM24, GDPD1, PANK2, ATP5PF, RSRC2, CLPP, HTR6, FAM27C, SMG7-AS1, POU2F1, SNCAIP, CLIC2, PPP3CA-DT, RBX1, SOD2,
FXR1, PTPMT1, CITED2, PEX14, BBS9, LOC93622, LINC02716, CELF6, FH, ANO9, FAM227B, AGO2, ACVR2B, HSPB2-C11orf52, PTBP3, ADA, OR52B6, MEX3C, PBX2, SNORA74B, RASL10B, HSF1, MTCH1, MIR933, DPH3,
ME2, SPSB2, E4F1, RUVBL1, EHD4, OAT, COMMD10, RMC1, RING1, CALM3, MED6, HACL1, LOC728739, NKAIN4, SFMBT1, MIR4683, EMD, SHISA4, P2RY2, HSP90AA1, PRIM2, PGM2L1, PLA2G15, ERMP1, MYADM,
SLC6A19, SRXN1, SPRYD3, MIR636, NUP107, RAP1B, MIR4729, ARHGEF12, CHCHD3, SOWAHD, NOTCH1, MOXD1, NEK6, OTUD1, HOXB3, EXOC8, COX10, SERHL, ACTR2, ECM1, MIR1469, HUWE1, LOC100131496, SNAR-A14, MRPS10,
CCNA2, BICDL1, RB1CC1, RAB3IL1, RAPGEF3, SEC24D, CDK9, EIF4H, SEC22B, CAMSAP2, PAFAH1B3, SNAR-A9, HIPK2, PLGRKT, AKAP8, ACAD8, DPH7, LOC283731, CNOT6L, RHOG, ATG16L2, DOCK8, LKAAEAR1, H3C13, EBAG9,
IRF5, KLHL24, SF3B1, MSTO1, SETD1A, FLT3, IGSF8, SERPINB9, LRIT2, SPA17, FGD1, CISH, SFXN1, GPR19, CHD1L, PMAIP1, SEPHS1, SCAPER, OPLAH, CRCP, AQP6, INPP5F, PIAS2, ESF1, NSUN4,
MIR33B, PBXIP1, CMTM6, LOC100130093, AKR1C6P, RAPGEF6, CARD11, ESYT3, FNIP1, PLEKHG2, MLX, PREX2, CSNK1E, C3AR1, DERL1, CEP295, PLPP6, DENND2B, SLC2A4, MIR148B, LOC100132891, FAM162A, RASA3, CHPF2, NBPF10,
NUP153, KDELR2, ARHGAP45, DHX29, CYB5R3, PACSIN2, PHGDH, LAMC3, EIF6, SREK1, LRR1, MIR3936HG, ATG2B, RPGR, CCNO, MTRF1L, SGIP1, NUP188, PDP1, BMPR2, LOC100132356, CD59, PALMD, NME7, DDX28,
IRAK1BP1, AP3B2, CITED4, LYRM4, PTPRF, PLEKHG1, GTPBP3, KAT6B, LINC02875, ECE1, SERPINB1, MLC1, ABCA5, SH3BGRL3, LMBR1, ACKR3, KIF23, NDST3, CNTD1, MINPP1, IQUB, SNRNP70, CCDC25, ACTMAP, CRTC1,
KLHL32, SERF2, NSRP1, YWHAH-AS1, FBXL4, C9orf50, CAPN1, LIMK1, DNAJC11, CEP55, RBMS1, LPAR6, NPSR1, PISD, GLMN, RBMXL1, MPV17, NR2F2, PROSER3, RAB2A, EML4, GSTK1, DCUN1D5, HHAT, BTF3L4,
CBX3P2, INTS9, DNM1, ARL13B, CEBPZ, SLC38A8, ATP5PD, BCL7B, FLNB, SNORA80B, SAXO2, MIR4792, MRPL40, COL9A2, PMS2, MFSD1, MARF1, SHISA2, HEMGN, AKAIN1, PLXNA2, SEC24C, ARHGDIA, PBRM1, ADRA2B,
MRPL4, BAK1, PGAP3, CSPG5, HOMER2, SLMAP, ATP5MJ, MRPL14, P2RX6P, MRGBP, POLR2M, GTF3C5, H4C12, SNORD58B, ANKRD26, RHOA, GAPDH, ASRGL1, MBD3, NPAT, CHST3, PKMYT1, RNF217, QARS, SLC35G2,
ACACA, CD247, MAP2K3, BAIAP3, ARHGAP19-SLIT1, MAP3K9, PPP1R16B, ABI1, SHBG, CMIP, C1orf174, IER5, OSBPL2, DPAGT1, AMPD2, ATF2, KIAA1586, PCMT1, SMIM10L2A, MIR210, KLHL11, NFIC, LOC100505622, DCAF8, NET1,
BAZ2B, SLC25A35, BTBD1, SPTA1, ACBD5, P4HA3, HSPBP1, NCR3LG1, DNAJC22, RDH10, SCN5A, FXYD5, IRAK4, FAM86B1, EVI5L, FRAS1, MIR3158-2, GIPC3, H1-0, DIAPH1, ALS2CL, DCPS, IL4, MYO9B, ST3GAL1,
ATP5IF1, HOOK2, RNF181, HNRNPH1, CXorf58, SLC38A10, LOC100289511, LOC100507501, SOWAHB, PRDM10-DT, IMPA2, PAGR1, CEP290, RGS11, LRRCC1, NFKBIB, LRP1, GATA6, SLC38A4, NMS, SOHLH2, FANCA, ANXA6, GLTPD2, NKD2,
HGFAC, RAB34, ARX, PDHA1, CDIPT, RHPN1, DUSP16, MTRES1, SEPTIN7, CCDC150, C1QBP, SLC25A5-AS1, BRWD3, PTCH1, RWDD3, CUTC, BCAP31, ABHD12B, FLYWCH1, EIF2A, CHCHD7, RHNO1, ETFRF1, ATP1B1, ENDOG,
LOC728819, DUSP3, FAAH, PCNP, LTK, DHX35, MIR4795, PCED1B, IMMP2L, FOSL1, MARCHF6, CD53, PHLDA2, PIWIL4, MAN2A1, CASP9, HYMAI, ELP3, DNAJB2, LOXL3, MIR3185, ATP6AP1, MIR760, RPUSD1, PI4K2A,
ASH1L, OGA, MPG, GCA, ASXL2, PHC1, HEXD, RPRD1B, PDCD2L, EXOG, RRP1, RFC1, ST3GAL2, FAU, ACTR5, BAALC-AS2, MKRN2, NDC1, ADPRH, CRELD1, CHD2, LOC642846, COPZ1, RPP25L, DYNC1I2,
CHP1, EGR4, FHL2, SDR39U1, GPS2, TMEM268, CERS1, KLHL29, MINDY3, MSN, MBD1, LNP1, NIPA2, PCDH9, CYP3A5, ELMOD2, NAP1L1, DUSP8, KYAT3, MARCHF3, RPS27, NDST2, FAM167B, ATF7, TOGARAM1,
CPSF7, EEIG2, HNRNPM, MIR9-3, PPP2R1A, LINC00221, RITA1, ZNF22-AS1, OXA1L, CCDC13, REPIN1, BSCL2, POLR2E, KLHL42, AZIN1, MIR219A1, MIR3178, SRPRA, SEC23A, CAMKK2, PMS2P1, INPP5A, H2BC4, KIF5A, GPALPP1,
LOC100506746, NAF1, RBM5, RHOBTB1, PRCD, RTN3, SCLY, DHX8, PRIMPOL, GAB3, DEPDC5, ARV1, ETFB, MAPK8IP3, MRPS24, KICS2, KLHL36, LZIC, SRFBP1, BLM, HSPA12A, RPUSD2, SMIM15, EIF1AX, FDPS,
DIMT1, BRIX1, INPP5D, FHOD1, FAM47E-STBD1, MIR4750, CCL25, GLI3, DOCK9, CDC123, C2orf68, EFHD2, MTR, SF3A1, SPATA31A6, RAMAC, FZD5, FLJ13224, AVPR2, EEF1E1-BLOC1S5, OR2L13, SLX1B, MIR130B, GLB1L, AK8,
CDK17, CCDC97, ALMS1, BCL2L1, RAP2A, GOLGA2, GNAO1, MACC1, PRR11, ARL8A, DBR1, MAP4K1, NDUFB2, PCBP1, CARMIL1, MIR4310, ANO1, NIPAL4, RBPJ, EFTUD2, NSUN6, PLEKHO1, CCDC80, EPB41L5, AJM1,
SMU1, FAM8A1, RMDN1, SIVA1, MYZAP, NEK2, REXO1, GNB1L, ATP6V1B2, MIF4GD, KCNE2, CELA2A, PRR12, ARL10, FASLG, FAM193A, EPHB6, OGFOD1, ARRDC1, MSL3, PIK3R2, CLPTM1, GMPPA, DEF8, DHRS7B,
EVPL, MIR4470, PPP1R26, NEGR1, DDX52, PTMS, MRPL12, MIR1234, GCGR, MIR22HG, GALNT5, C14orf119, MTMR3, MIR570, GPER1, ACAD11, MLF1, NCAPG2, PIGT, SKI, R3HCC1L, NSMCE4A, NAA30, WDCP, GALNT6,
FKBP1A-SDCBP2, LOC400927, OXLD1, BMP6, MC1R, ANTKMT, FKBP5, SPRY4, PGF, FAM221B, C5orf24, CIDEA, KIAA0319, OTUD7B, KIF24, RAC3, PKIB, CHMP4A, RBBP9, EXOSC5, RHBDD2, MRPL51, ARRDC1-AS1, RPL39L, ATAD3B,
SPATC1L, RCN1, HJV, AUP1, BLK, RTL8A, SAXO6, ART5, RNF185, EIF4EBP1, SNRNP40, NME9, AMN, ITSN2, CPA6, FXN, LOC730102, LRRC28, NDUFA2, CLPSL2, CCDC51, PPHLN1, GJA10, CAPG, BAG5,
MRPL44, ALDH7A1, RNASE4, MYO1F, KIF2A, IFITM1, GRIN3B, NREP, EXOC3L1, COQ10B, AGBL5, EIF3L, PTGS1, KNTC1, HLTF, ABCF3, SLC25A12, NRBP1, HNRNPUL1, LAP3, DNMT1, GCN1, SAMD10, RNF215, MED17,
EBF1, HMG20A, RPAP3, PIAS3, QKI, ERCC6L2-AS1, FAM185A, HCFC2, C9orf163, CLIC6, GLIPR1L1, BEST1, PAQR9, ANKRD40, FUBP3, GSTP1, CREM, RNPEPL1, ODAD1, MAOA, EGFLAM, RBIS, NCKAP1L, FGFR1, MROH8,
PIGB, AKT1S1, RAI14, RPL32P3, PRMT1, DNAJB4, FABP5P3, INCA1, MTRFR, MYEOV, BSDC1, DDX21, PDE9A, PPP1R36, NUP62CL, MTMR12, RPL5, LENG9, LRRC1, ME1, SEC24B-AS1, NPRL3, RNF32, NALF2, DDX39A,
PTPN1, NXNL2, ARHGAP17, COMTD1, MXD1, FAM3C, DENND10, CXorf38, ANKRD28, ANKRD53, MIR3190, LINC00200, SCARNA27, EMX1, LOC154761, GMFB, MIR1227, NETO2, IWS1, SDHAF1, WASHC5, C11orf68, CROT, GLI4, NNMT,
FGF5, ARRDC2, ILDR2, CKAP2, AP4M1, CERT1, FAM217B, MKS1, PGRMC2, NCF4, NPTXR, SLC4A11, DLL1, DLL3, PSEN2, DMXL1, SMYD5, CREG1, METTL2A, GOLGA1, HCG25, CIAO3, NUCB1, BTN3A2, BHLHE41,
RAD54L2, H2AC8, ADCY3, FBXL6, CXXC1, FTO, SMPDL3A, CATSPER2, CMTR1, ERMARD, BSND, RPL37, GBA2, OGT, HSPH1, RPL17-C18orf32, MAPK8, MSH2, ERH, PPFIBP1, MARCHF5, SDHAF2, KLHL13, CCDC38, SLC10A4,
EIF4G3, LOC100128531, C11orf96, PLEKHG4, PIGL, GOLIM4, RUMY1, HNRNPUL2, MIR301B, RNF123, CDC37L1, CRK, SLC25A16, MACF1, SMG1, PLSCR4, BTF3, KNG1, CGN, MRPS25, ADO, MRPL16, LOC285074, PAN3-AS1, NDUFA11,
RNASEK, DDX50, PHOSPHO2, MAGEC2, GMFG, CEP162, BNIP2, SPDYC, MAML1, CAV1, CDCA3, RPS6, PSMG3, PRKAR2B, HIP1, DCAF16, SDC4, EEF1AKMT2, E2F8, SETD5, DCAF13, ARMC8, QRFP, DNAAF1, CABIN1,
DPY19L2P2, IMPDH1, CDC25A, PCLAF, NECAP2, CRYBA2, AMD1, MRPS27, AFF4, GLRX3, HARS1, PRKAB1, PTTG1IP, PPP2R2D, FAM219A, MYRF, MTMR6, SLC71A1, EMC3, LRRC59, KCNA7, CFH, NRIP1, DCTN5, MBTD1,
RBM19, GANC, C20orf203, MAFG, AP2B1, PAGE1, ST3GAL4, DTX3L, ABHD14A-ACY1, NAA40, KCNMB3, PAPSS2, PRRC2A, PTPRK, SLCO4C1, N4BP3, PLEKHA1, SHISAL2A, CGNL1, SBDSP1, C1QTNF4, ENOPH1, RPS27L, PILRA, HEYL,
MTHFD2L, MEX3D, IGDCC3, DEPTOR, CIT, PIGW, NDUFA6, AFG2A, PRP4K, FIRRM, CABLES1, NANOS1, CDC73, RSL1D1, RASSF3, CSGALNACT2, KCNH1, PLXNB1, GSDME, NIPSNAP2, AQP12B, NDUFB11, CLBA1, JUP, GLT8D2,
MSI2, ARF5, ABCA15P, C20orf144, ANO8, AGPAT2, PIAS4, FGF11, HHIP, LOC100130987, PSORS1C2, RBM26-AS1, HNRNPLL, CKLF, RIOX2, MIR4707, HECTD2, RRAD, MCM7, KCNH6, FBXO10, PRELID1, AMDHD1, PDAP1, MAML2,
POLG, CDK5RAP1, GABBR1, EBF3, SCPEP1, FRMD6, INHA, PTGDR2, FTH1, FHIP1A, ABRACL, CTNND1, PHKA1, CAMKV, CHMP1B, ECHDC3, DCHS1, PSMD11, FOXJ3, SNCG, DYNC2LI1, ANKRD17, NIPBL, RTCB, BBS12,
PRSS21, PLPP2, SAMD4A, PRR5, CNPPD1, CTSZ, IRGM, PABPC4, EPN1, SHC2, MIR4479, ATF4, CHTF18, MRTFB, DNAH7, SLC35E1, MRPL18, CTSO, CCL22, DLG5, SERINC1, SLC17A5, MCEE, IL2RB, KHDRBS3,
KDM3B, LXN, PMVK, PIK3AP1, CHMP3, SLC12A5, LOC100287846, GZF1, ARHGEF39, APOOL, DENND1B, SEMA3C, PDE1C, FOSL2, MIR583, MCRS1, LOC100131655, FBXO21, FAHD1, SRRM3, LOC100630918, LINC00102, NT5C2, ABRAXAS2, ITGAV,
SELENOK, CECR2, SP5, ISG15, DBIL5P, DNASE1L1, RAPGEF1, MIR4472-2, CDAN1, DYSF, MORN2, FAT1, IL20RB, NPRL2, G2E3, CFAP57, RBM10, CENPO, LOC100130417, MIR142, NECAB3, PARP9, B4GALT6, SKA1, CASP8,
KIF7, COL18A1, DCP1A, MDM4, SAT2, LINC00339, PAX9, NCAPG, DLK1, COQ8A, C6orf89, ABHD3, HCN3, ECI1, DGKQ, RAB4A, ATP8B2, PAX2, ITGA6, FAM241A, ENKUR, CDC6, NUP214, ITIH4, CCL24,
SH3BGRL2, DDX56, RSPH6A, KIAA0232, KCNJ2, NCLN, RPS19BP1, IFT88, GUSB, FOXS1, FAM86C1P, DYNLRB2, HPSE, SPAG5, SLC7A5, MICAL2, RPL19, ENSA, GALNT1, MIR1205, SCO1, ANAPC15, CYSRT1, RANBP1, EEF1A1,
H3C4, MTFR1, DENND2A, LARP7, PLA2G1B, DRC10, SH3BGR, CTPS1, CCDC122, RELT, DPP8, ARRB1, MIEF2, LPCAT1, AKAP17A, OCA2, KNL1, PTPRA, CHAF1B, KCNS2, CCDC184, MSRB2, MRPL33, EFL1, ABCG2,
RASSF2, INTS5, NFIL3, SLC43A1, FBL, APBA1, LSP1, LGALS12, HSF2, CELSR2, CEP131, PDIA4, KHNYN, ADAM17, NDUFB8, GTSE1-DT, ECI2, AANAT, MIR4645, ENPP4, RANBP2, PRKCZ, FAAP20, MACIR, RBBP6,
DPP9, ARAF, HIRIP3, MTHFR, CSF2RBP1, MAPKBP1, IAH1, PECR, SNX5, MAX, B9D2, ARMH1, RUNX1, H4C5, RESP18, FHIT, FBXW2, DLK2, DHX33, FAM215A, KCNE3, NRP2, PIM3, LMO2, GPN2,
COL6A2, PAFAH2, SCRT1, DDOST, PPP6R2, ERCC6, ANKRD36, LOC100379224, PWWP3B, NKTR, PPARGC1B, CENPL, GPR37L1, ATP13A3, LRIF1, MPP3, MED14, EXT1, IGF2BP1, IL15, PKD1, YJU2, GRIK1-AS1, KCNK15, ARSG,
COL16A1, SLC9A6, NEO1, SMG6, MIR4258, RNASEK-C17orf49, APAF1, QSOX1, GOLM2, FUT4, KDM7A, MED9, B3GNT5, LAMTOR3, GNG4, GLE1, DICER1, COPRS, SAMD8, KLF9, DENND2D, SAFB, GRM8, FRMD8, DPH2,
IBTK, SIRT4, IL10RB, MIEN1, CD3G, HAX1, PGCKA1, MBIP, RBP5, PRRG2, DCP1B, FAM110A, BORCS6, MIR4648, GM2A, ELOVL5, FZD3, ATPSCKMT, AFDN-DT, MAGEC1, C1RL, ITPR3, ALDH1B1, MTMR4, LOC100287042,
ADPRM, RTKN2, DST, PTGER1, IFT74, GPSM2, CPNE8, IGBP1, LMTK2, SCLT1, GHITM, ATP6V0A2, ATF6B, SLC5A7, ESR2, DALRD3, IL17RB, IRF4, PPM1E, APPL1, RORC, RFC5, SLBP, ITGB3BP, PCGF1,
SHC1, FRYL, PTMA, CRIP1, SSC4D, SLC25A14, DUT, ADAMTSL4, GADD45B, GNA11, ACSS2, SNRPB, NDUFA10, CKAP2L, SOHLH1, CEP104, MBLAC2, EPN2, ARHGEF1, AFAP1L1, G6PC3, PPP4R1L, ACOX1, MYO1C, SLC33A2,
BICD2, MIR622, CIDECP1, DPYD, GABPA, OR52A1, ADAMTS10, AP2A1, PPARA, ALG13, LINC00239, RHCE, CENPI, DAGLB, FOSB, RNF4, SLC7A6, NAA11, PHC3, FIP1L1, ANO10, GTPBP1, PLK3, RAB5B, RIBC1,
ABHD8, PPP1R12C, NAPEPLD, GLTP, SNF8, KCNN1, ATXN7, ADSS1, ESCO1, MECP2, ATAD2, RP1L1, ACP1, EIF5B, IRF2, CCNI, NUDCD1, ANKRD13D, BTN2A1, NAA50, BCL2A1, LIG4, ITGAL, ABCC1, CALML3,
DNTTIP1, ROPN1L, PDCD1, CATSPERD, PMS2P3, SPC24, LINC00115, HYCC2, HEXA, EDEM1, DYRK1A, CECR7, PHF21B, LY75, GALK1, EMID1, GCC2, DDX11, MYCN, SH3TC1, ROCK2, GTF2A2, DENND4A, SAC3D1, CETN4P,
PHACTR2, TLCD3A, BACE2, N4BP2L2, LARGE1, MAP2, MFRP, LOC100192426, MED18, PTGDS, BTBD3, BPGM, NRXN2, PSMC3IP, EPG5, LOC727710, GDPGP1, PRKAA1, RP9, CAP1, GAS1, S100A5, RLIG1, ARFIP2, LACTB2,
GALR3, NRF1, EP400P1, MIR3656, GAB1, COMMD4, CNOT9, SLC2A5, PGM3, SCRN3, DRC9, BTRC, IFFO2, FKBP8, ADAT3, CINP, NUDT16, CMC1, ATXN2L, ADAM15, ANXA11, PHF1, SNORD2, CLK1, NEBL,
LHFPL2, LINC01621, SLC26A4, MIB1, RPL21, HOMER3, FUT8, CEBPB, ENTR1, METTL2B, FBXO28, KCNT1, CLCNKB, NEAT1, C8orf58, SENP8, COPS3, NKAPP1, CCNL1, EXOSC9, ERICH6, OPRL1, MAST1, POC1B, NIPSNAP3A,
PAX6-AS1, DGKE, FAXDC2, RUNDC3A, CENPU, MIR5100, HROB, BTBD7, CFAP74, CCDC71L, REEP6, RHPN1-AS1, DNAAF8, OPHN1, CYP2S1, MAMLD1, KMT2D, CERK, SLC12A9, JAZF1-AS1, JMJD6, SLC2A12, PHETA2, PDCD11, CACNA1S,
SNTA1, RAET1G, AKR1A1, NUDT6, NR1D2, RPP14, PABIR1, ATP2C1, PHYKPL, MLANA, LY6S-AS1, FPGT, DCBLD1, HMBS, PRKACA, ANKS6, ANKMY2, PEX5, PNCK, SCRN2, CDK16, RELL1, APOLD1, CYB561, S100A6,
SH3GLB1, DDX23, POLG2, CEP135, RPL7, ARMH4, PLXDC1, APOBEC3C, ADIPOR1, DNAJC3, NALF1, CASP8AP2, LOC286059, PRPH, LSM14A, SLC30A6, PQBP1, LIMD1, GRN, RBP1, GLS, GDF11, CBFA2T3, DCTN1, NDRG1,
PYGO2, MIR3918, PGBD1, SIAH2, ITCH, SNUPN, DNPEP, ARHGAP24, P2RX5, DTNBP1, ABCG4, METTL21A, PTCD3, APH1A, CRLF3, OSGIN1, ARL6IP5, MRPL30, BCL9, HES4, FUCA1, SH3BP2, LGR6, EFR3A, CRIPT,
RAMP1, RGL1, NDUFAF8, MYC, MAP1A, AGFG2, ACTR3B, SRGAP2, ECHDC2, CACTIN, MRPL53, MED25, MRPS14, KBTBD7, PCDHGA8, C1QTNF2, KDM1A, LAMTOR1, ESS2, SCARA5, MCM5, CNKSR1, ANKFY1, PCOTH, POLR3E,
ARHGAP27, LINC02908, CCNT2, LIAS, DNAAF19, CKB, LOC441204, NDC80, MIR365A, LRIG1, DYNLL2, DCTD, NXN, HOXC10, SSTR5, SPCS1, FOXF2, BCL9L, HNRNPL, ASCC3, DDX5, MAGI1, OSER1, PUDP, ABCD1,
SLC7A8, LSM4, GSKIP, PSMD2, LINC00173, MED22, H4C8, SKA3, ASB13, PIM2, DNAJC5, GATA3, LTO1, LOC100287944, NPPB, PSMC5, HSF4, IDH1, PSMC1, AATF, PHYHIP, ABHD17C, IQCC, C8orf44-SGK3, CENPE,
NEDD4L, PICALM, PPFIBP2, CHST14, PPL, GYPE, DNAAF3, CKAP4, APBB1, ASAH2B, PRSS42P, MCL1, NEURL4, SQOR, RCC2, PODXL, CTNNA1, CNOT3, RETREG2, ATOX1, ARHGAP22, MIR449C, CDT1, FAM199X, BRF2,
CDR2L, NRROS, RNF111, RIOK3, HRAS, DUSP14, MIR591, MYEF2, IL5RA, ATP7B, SLC9A1, MALSU1, CTBS, RAB4B, KRT13, KIF20A, HECW2, PPP1R3D, SLC46A3, NUDT15, CETN3, RALY, PER3, CSPP1, GFPT1,
ARFGEF2, HNRNPH3, LRRC24, RESF1, NDUFV2, PCOLCE, POGK, ARL5B, MSH6, PSTPIP2, GAL3ST4, MPND, FGF2, CDK5RAP2, BMP8A, NDUFAB1, DYRK3, SMAD9, CEP57L1, FLNC, ACBD7, NCAPD3, NEIL1, BECN1, ACHE,
MTFP1, SKP2, RUFY4, DCUN1D4, BCS1L, METTL14, PPIC, SNX13, LSS, GJD3, KHSRP, MCM2, HIBCH, SEL1L, RPP30, PMS2P5, SNAR-A5, SNX10, H2BC11, MARK3, HTR7P1, LYRM1, INPP5E, PRDM12, POU4F1,
LRRC56, NUP58, CNDP2, CHCHD10, SNORA6, ECH1, MIR574, LIG1, CDC14A, MT1IP, H3C12, RMND1, ABHD15, MED11, SLC35D1, MGST2, ERO1B, IQGAP2, METRN, MICU2, SLC9B2, GTPBP2, MOSPD2, PSD, RNF216,
PDF, GPR158, SFXN3, SENP5, INAVA, PLPP1, HNRNPH2, ARHGEF28, KIAA1191, NCF2, ITSN1, ADAMTS4, NCKAP1, BCL2L12, LARP1, MTHFD2, JPH1, MTTP, APOC2, ADAMTS7, SLC75A1, NDUFS5, NUPR2, CALHM2, COPS4,
GGT7, RNF26, KBTBD8, LOC643387, FLJ36000, DDX31, MIS18BP1, LOC399815, DNAJC7, MDH2, ADCY4, GAS6, ATP5PO, ORMDL2, SPSB3, C1RL-AS1, MIR4784, DCAF6, DAAM2, CNOT7, NOS3, SFXN4, ST13, MIR638, MIR4706,
CCNJ, CFAP221, DUSP28, BEND3, HDHD5-AS1, CENATAC, IDNK, ELAPOR1, HSD11B1L, RASGEF1A, PLSCR1, PCSK1, IMP4, DNAAF9, IER5L, PAPPA, MVP, NT5DC3, DIS3L2, COPS5, RPL35, ALCAM, AKIRIN2, ATG3, CHRM4,
PPP4R3A, ANAPC11, RAD9B, C1orf226, PSMD6, NOL8, NOS1AP, PRRT3, SEC23IP, P3H4, ATOH8, CNOT1, LSM6, PYGL, PPIL6, CAPN12, BPTF, C1orf74, ATP8B1, HIVEP3, PDPK1, SENP2, NECAB1, DENND1C, SOX18,
KCNJ10, PLA2G4C, REXO2, IPMK, SPDEF, SOD1, NAA80, PDCD6, GATA1, DND1, ETNPPL, MRPL28, CTNS, PLD6, MUC4, RASA1, GRB2, GFOD2, PDCL3, FRK, HAPLN3, PPP1CB, CMTR2, MIR132, ANKRD18DP,
MIR3665, PRDM1, HNRNPUL2-BSCL2, VMA22, DDX39B, IL40, MIR3184, LOC100507217, RSPH3, DNAAF6, SSNA1, ACTC1, FANCF, SEZ6, MRI1, KLHDC7B, RBM6, LRRC2, IKZF4, MIR661, H2AC21, PRELID2, SELENOH, MICOS13, RAB7A,
COX11, MIR3649, RNF168, EIF4A1, CDK2, MAPKAP1, RAB1B, DGCR5, RAB3A, LFNG, SNX27, PTK2, IQCE, KLHL28, FIZ1, CHD4, PIK3R3, GLIS2, GABRE, SNRPE, NDUFAF7, CLCN4, PIR-FIGF, HIF1AN, ABHD1,
ARF6, PUSL1, GARIN1A, MIR425, ERC1, SNRPF, MIR22, LATS1, MYBL2, EPHA4, ARIH2OS, SLC22A11, RBM17, FBXO32, CNKSR3, MTG2, WASHC4, RSRC1, HPF1, METTL16, EXOSC3, ATPAF2, PDLIM5, SNX22, PRKCB,
CATSPER4, ASB15, NBR2, MIR4441, CUEDC1, GDAP2, LSG1, LMBRD1, ANKRD49, CHGB, DSE, FAM53A, SMAD2, CDK2AP1, PDE4B, NARF, DOLK, NT5C3B, BCL2L11, GPT2, NACC1, NEK4, RRP36, SAMD14, RNF214,
SECTM1, PPIF, PAPOLG, MYL6, SLC4A8, LOC339807, ADGRD1, EPRS1, LUZP6, DPY19L1, PALS2, ISL2, MIR550B1, CSRP1, SLC39A10, AKAP10, JPX, NCALD, SLC35E4, HAUS6, C2CD3, SLC8B1, CFAP410, DHRS13, PHF8,
HMGB3, ATF3, GEM, PPM1A, PRMT3, SNORD124, SLC16A13, IREB2, EEF2KMT, SMC4, CHID1, SEPSECS, SLC22A17, MVD, KANSL1, HIC1, CDKN3, CALR3, CHRNA5, SLC2A1, GPR37, MIER3, DNM1L, PRMT8, BET1
